# quinone biosynthetic process

Organism: Homo sapiens
Source: Harmonizome dataset GO Biological Process Annotations
Set type: biological process
Association: gene-biological process associations from curated gene annotations
Measurement: association by literature curation

The chemical reactions and pathways resulting in the formation of quinone. (Gene Ontology, GO_1901663)

Genes (14):
- COQ2 (coenzyme Q2, polyprenyltransferase)
- COQ3 (coenzyme Q3, methyltransferase)
- COQ4 (coenzyme Q4)
- COQ5 (coenzyme Q5, methyltransferase)
- COQ6 (coenzyme Q6, monooxygenase)
- COQ7 (coenzyme Q7, hydroxylase)
- COQ8A (coenzyme Q8A)
- COQ9 (coenzyme Q9)
- CYP4F12 (cytochrome P450 family 4 subfamily F member 12)
- CYP4F2 (cytochrome P450 family 4 subfamily F member 2)
- FDXR (ferredoxin reductase)
- PDSS1 (decaprenyl diphosphate synthase subunit 1)
- PDSS2 (decaprenyl diphosphate synthase subunit 2)
- UBIAD1 (UbiA prenyltransferase domain containing 1)

Link: http://amigo.geneontology.org/amigo/term/GO:1901663
